MP:0001179 thick pulmonary interalveolar septum
Mus musculus, Enrichr library MGI Mammalian Phenotype 2017

Set type: genes associated with a phenotype

Genes (32):
Tie1, Cav2, Vegfa, Sgpl1, Nr3c1, Abca12, Epas1, Abca3, Crh, Pkdcc, Ndst1, Ctsk, Pdpn, Trps1, Npc1, Man1a2, Kdm6b, Errfi1, Dusp1, Cav1, B4galt1, Slc27a4, Npc2, Fbn1, Mapk8ip3,
Robo1, Sftpd, Hoxa5, Hat1, Nos3, Adra2b, Hck
